Disease: Posterior urethral valve
Species: Homo sapiens
Database: Orphanet rare diseases and associated genes
Description: A rare, congenital, fetal lower urinary tract obstruction (LUTO) anomaly characterized by an abnormal congenital obstructing membrane or leaflets that are located within the posterior urethra associated with significant obstruction of the male bladder restricting normal bladder emptying.
Identifier: ORPHA:93110
Parent terms: is a Fetal lower urinary tract obstruction

Associated genes (1):
- BNC2 (basonuclin zinc finger protein 2): disease-causing germline mutation(s), PMID:31051115
